patterned macular dystrophy 3
Rattus norvegicus, Rat Genome Database disease ontology annotations

A patterned macular dystrophy characterized by a 'dry desert land' pattern of the fundus, involving the posterior pole initially and progressing from the temporal fovea to the periphery of the retina developing in the fourth or fifth decade of life that has material basis in heterozygous mutation in the MAPKAPK3 gene on chromosome 3p21.

Identifier: DOID:0060865
Synonyms: MAPKAPK3-RELATED CONDITION; MARTINIQUE CRINKLED RETINAL PIGMENT EPITHELIOPATHY; MDPT3
Parent terms: is a patterned macular dystrophy
Evidence codes: ISO sequence orthology

Genes annotated directly (1):
- Mapkapk3 (MAPK activated protein kinase 3): ISO from OMIM; ISO from ClinVar PMID:25741868
